# abnormal gastric gland morphology

Organism: Mus musculus
Source: Mouse Genome Informatics, Mammalian Phenotype annotations of single-gene genotypes

any structural anomaly of any of the branched tubular glands in the mucosa of the fundus and body of the stomach that contain parietal cells that secrete hydrochloric acid and zymogenic cells that produce pepsin

Genes whose perturbation gives this phenotype (8):
- Atp4a (ATPase, H+/K+ exchanging, gastric, alpha polypeptide): Atp4a<tm1Ges>/Atp4a<tm1Ges> PMID:10764766; Atp4a<tm1.1Ocalv>/Atp4a<tm1.1Ocalv> PMID:27491072
- Atp4b (ATPase, H+/K+ exchanging, beta polypeptide): Atp4b<tm1Ird>/Atp4b<tm1Ird> PMID:10464136
- Cckbr (cholecystokinin B receptor): Cckbr<tm1Kpn>/Cckbr<tm1Kpn> PMID:8978369
- Foxl1 (forkhead box L1): Foxl1<tm1Hfk>/Foxl1<tm1Hfk> PMID:11162636
- Gast (gastrin): Gast<tm1Lcs>/Gast<tm1Lcs> PMID:9530158
- Hrh2 (histamine receptor H2): Hrh2<tm1Yfks>/Hrh2<tm1Yfks> PMID:12729842
- Ppt2 (palmitoyl-protein thioesterase 2): Ppt2<tm1Hof>/Ppt2<tm1Hof> PMID:14528005
- Sst (somatostatin): Sst<tm1Ute>/Sst<tm1Ute> PMID:15735748

Further genes annotated to more specific terms (24):
Runx3, Ccpg1, Slc26a9, Ocln, Gkn2, Nkx6-3, Slc9a4, Bhlha15, Kl, Smad1, Pdx1, Sec23b, Ca9, Fgf10, Ezr, Agr2, Kcne2, Mcoln1, Kcnq1, Trim50, Slc4a2, Cldn18, Snx10, Slc9a2

Identifier: MP:0003892
Synonyms: abnormal fundic glands; abnormal fundus gland; abnormal gastric follicle; abnormal oxyntic gland morphology; abnormal Wassmann gland morphology
Parent terms: is a abnormal stomach mucosa morphology; is a abnormal exocrine gland morphology
Child terms with annotated genes: abnormal mucous neck cell morphology (4); abnormal gastric parietal cell morphology (24); abnormal gastric chief cell morphology (19); abnormal pyloric gastric gland morphology (2); abnormal stomach enteroendocrine cell morphology (5); dilated gastric gland (5); gastric gland atrophy (2); gastric gland degeneration (1); gastric gland hyperplasia (2)
